Organism: Homo sapiens
Source: Rat Genome Database disease ontology annotations
Evidence codes: EXP inferred from experiment; IAGP association of genotype and phenotype; ISO sequence orthology; ISS sequence or structural similarity

Genes annotated directly (5):
- BCKDHB (branched chain keto acid dehydrogenase E1 subunit beta): IAGP from ClinVar; IAGP from ClinVar PMID:11112664; IAGP from ClinVar PMID:11448970; 18 more
- BCKDHA (branched chain keto acid dehydrogenase E1 subunit alpha): EXP from CTD; IAGP from ClinVar; IAGP from ClinVar PMID:10745006; 18 more
- BCAT2 (branched chain amino acid transaminase 2): EXP from CTD PMID:14755340; ISO PMID:14755340; ISS from MouseDO
- DBT (dihydrolipoamide branched chain transacylase E2): IAGP from ClinVar; IAGP from ClinVar PMID:11112664; IAGP from ClinVar PMID:14508502; 17 more
- PPM1K (protein phosphatase, Mg2+/Mn2+ dependent 1K): EXP from CTD; IAGP from ClinVar PMID:28492532

Further genes annotated to more specific terms (2):
BCKDK, DLD

Disease: maple syrup urine disease
An organic acidemia that is caused by a deficiency of decarboxylase leading to high concentrations of valine, leucine, isoleucine, and alloisoleucine in the blood, urine, and cerebrospinal fluid and characterized by an odor of maple syrup to the urine, vomiting, hypertonicity, severe mental retardation, seizures, and eventually death unless the condition is treated with dietary measures.
Identifier: DOID:9269
Synonyms: BCKD deficiency; branched chain alpha keto acid dehydrogenase deficiency; Branched Chain Ketoaciduria; Branched-Chain Ketoacidurias; Classical Maple Syrup Urine Disease; Classic Maple Syrup Urine Disease
Parent terms: is a organic acidemia; is a Metabolic Brain Diseases, Inborn; is a amino acid metabolic disorder
Child terms with annotated genes: maple syrup urine disease type IA (4); dihydrolipoamide dehydrogenase deficiency (1); mild variant of maple syrup urine disease (2); maple syrup urine disease type IB (1); maple syrup urine disease type II (1)
